# histone H3T11 kinase activity

Organism: Macaca mulatta
Source: Gene Ontology annotations
Aspect: molecular function
Evidence codes: IEA electronic annotation

Catalysis of the reaction: histone H3-threonine (position 11) + ATP = histone H3-phosphothreonine (position 11) + ADP. This reaction is the addition of a phosphate group to the threonine residue at position 11 of histone H3.

Genes annotated directly (1):
- PKN1 (protein kinase N1): enables, IEA

Identifier: GO:0035402
Synonyms: histone H3-T11 kinase activity; histone kinase activity (H3-T11 specific); histone threonine kinase activity (H3-T11 specific); histone-threonine kinase activity (H3-T11 specific)
Parent terms: is a protein serine/threonine kinase activity; is a histone H3 kinase activity
